# CLOCK (clock circadian regulator)

Organism: Homo sapiens
Source: ChEA3 tissue library, osteoblast
Content: genes co-expressed with the factor in samples of this tissue

Co-expressed genes (300):
CAMSAP2 AKAP11 SOS2 LATS1 ZNF25 MAN1A2 PTAR1 FER MAPK1 ZHX1 IBTK RP11-113D6.10 LPGAT1 HCFC2 ZDHHC21 SPOPL BMPR2 PDIK1L MTDH SCAF11 EXOC5 STAM2 KIAA0232 CFAP97 MAP9
UBR3 HOOK3 ZNF441 AP4E1 ARFIP1 TAOK1 SLC30A9 GNB4 DPP8 ZNF41 GNAQ HYCC2 FHIP2A RELCH PAFAH1B1 PDZD8 CEP290 CLIP1 BRD10 ELMOD2 NAP1L3 ZNF148 DTWD2 RALGAPB GSK3B
ZMYND11 ZNF518A NHLRC2 SGMS2 ZBTB11 ZNF800 MAP3K2 KIF1B PHF20L1 DNAJC3 RAB3GAP1 POLK TNKS2 DGKI TMED10 FBXL17 ROCK2 RNF139 FAR1 EPRS1 MTMR9 NEK7 MBNL1 STRN AFF4
SEL1L PJA2 LMBR1 DPY19L3 BTBD7 CASD1 TMX3 SLK SLC9A6 TMEM168 FKTN GTF2A1 SHOC2 RNF19A LMBRD2 BAG5 UBE3A SETD7 SCYL2 BRAF KLHL20 CILK1 PLEKHA8 CUL5 UFL1
KRAS CCSER2 RABGEF1 WDR47 XPOT KLHL9 RBAK KIDINS220 TMEM117 UGGT2 PPIP5K2 ZNF12 PPP2R5E MMGT1 KDM1B IDE TASOR2 MARCHF7 BMI1 PDS5A TMTC3 WWP1 ZXDB AZIN1 MED13
USP47 TRAPPC11 DCUN1D4 ATRN SPAG9 CASK ESYT2 NCKAP1 NIPBL RAB6A PRDM10 SENP6 ARHGAP32 EXOC8 AKT3 FBXL3 RBM41 BNIP2 VCAN ARHGAP35 MFAP3 GPCPD1 SMARCAD1 DNAJB14 SRGAP2C
RAPGEF2 IPO8 STAG1 RC3H2 NF1 PHKB DICER1 RAD17 ZBTB6 LTN1 MTX3 ZBTB21 RAB3GAP2 EEA1 TGFBR1 MYO9A ZMYM4 SMIM14 KMT5B BMPR1A RP11-266K4.1 SOS1 SLC66A3 IQGAP1 ZYG11B
SGPP1 CRYBG3 PBRM1 KLHDC10 UBR1 CALHM5 SGMS1 AP1G1 YY2 MORC3 ZC2HC1A ANKRD12 ZFYVE16 ATP11B MAP4K5 SPTLC1 MINDY3 TRAPPC8 PIGK WDR41 TM9SF2 VN1R83P MON2 NEMF ZFR
IGLV5-52 PPP1R12A ATR HIVEP1 PRKACB STAM GALNT1 COG5 ELK4 RALGAPA1 AHNAK ZNF81 QSER1 UBE4A PCDHGB3 USP38 MYO5A DNAJC10 CHM RPS6KA3 FPGT FBXO11 ANKRD13C URI1 LPP
ARB2A GNPDA2 OPA1 ZBTB14 ZNF136 FBXO3 USP34 ZNF621 PIGN RP11-50E11.2 CLTC TRIP11 YAP1 INO80D MBTPS2 MYO1B SLC30A4 NUFIP2 KIFAP3 RAD50 ZNF449 EXOC1 ATF6 PPM1A HYCC1
EPC2 ARMCX5 XPR1 ZNF398 ZNF433 MARCHF1 MAPK6 MAP1A ZNF624 ARHGEF12 CLCN3 RIMKLB RUFY2 C2orf69 EDEM3 LNPEP GAPVD1 ATXN7 DOP1A ASH1L CCNT2 ANKRD6 GNG12 SPPL2A LEMD3
TBCEL ETAA1 ANKIB1 AGL OR2C3 MIA3 CHIC1 BICRAL TPP2 ZNF542P SRPK2 SYNJ2 DHX29 LRRC58 BPTF MTPN MICU3 SYNJ1 SIKE1 EFR3A EDIL3 CPEB2 RSPRY1 RAB11FIP2 ZBTB41
